sclerosis, systemic
Homo sapiens, Harmonizome dataset GAD Gene-Disease Associations

disease cluster belonging to disease group other (Genetic Association Database)

Set type: disease
Association: gene-disease associations curated from genetic association studies
Measurement: genetic association by data aggregation from genome-wide association and other genetic association studies

Genes (14):
CCL2, CD19, CTLA4, FBN1, HLA-DPB1, HLA-DQB1, HLA-DRB1, HLA-DRB4, HLA-DRB5, TAP1, TAP2, TERC, TNF, TNFRSF1B
